cytoskeleton-dependent cytokinesis
Macaca mulatta, Gene Ontology annotations

A cytokinesis that involves the function of a set of proteins that are part of the microfilament or microtubule cytoskeleton.

Identifier: GO:0061640
Parent terms: is a cytokinesis
Child terms with annotated genes: mitotic cytokinesis (69); assembly of actomyosin apparatus involved in cytokinesis (7); meiotic cytokinesis (5); cleavage furrow formation (8); cleavage furrow ingression (2); contractile ring contraction (1); actomyosin contractile ring organization (7)
Aspect: biological process
Evidence codes: IBA biological aspect of ancestor; IEA electronic annotation

Genes annotated directly (2):
- DCTN3 (dynactin subunit 3): involved in, IBA; IEA
- IST1 (IST1 factor associated with ESCRT-III): involved in, IEA

Genes annotated directly: involved in, IBA (10):
SEPTIN7, SEPTIN4, SEPTIN8, TBC1D10B, SEPTIN14, SEPTIN12, SEPTIN10, SEPTIN9, SEPTIN3, SEPTIN5

Further genes annotated to more specific terms (77):
A0A1D5QK65 A0A5F8A6J7 ALKBH4 ANK3 ANLN ARF1 AURKB BBS4 BIRC5 CENPA CEP55 CHMP1B CHMP2A CHMP2B CHMP3 CHMP4A CHMP4B CHMP4C CHMP5 CHMP6 CHMP7 CIT CNTROB CUL7 ECT2
EFHC1 H9H3J4 IER3IP1 INCENP IQGAP1 IQGAP2 IQGAP3 JTB KIF20A KIF4A KIF4B KLHDC8B LUZP1 LZTS2 MAP9 MITD1 MTMR3 MTMR4 MYH10 MYH14 NUSAP1 ORC4 PDCD6IP PLEC PLK1
PPM1J RAB35 RACGAP1 RHOA RHOB RHOC ROCK1 ROCK2 RTKN SHCBP1L SNTB2 SNX18 SNX33 SNX9 SPART SPAST SPIRE1 SPIRE2 SPTBN1 TM9SF1 TRIM36 UNC119 VPS4A VPS4B WASHC5
ZFYVE19 ZFYVE26
